Arginase-1 (ARG1)
Therapeutic Target Database, clinical trial target

Gene: ARG1
Synonyms: Liver-type arginase; Type I arginase
EC number: EC 3.5.3.1
Function: Key element of the urea cycle converting L-arginine to urea and L-ornithine, which is further metabolized into metabolites proline and polyamides that drive collagen synthesis and bioenergetic pathways critical for cell proliferation, respectively; the urea cycle takes place primarily in the liver and, to a lesser extent, in the kidneys. {ECO:0000305}.; Functions in L-arginine homeostasis in nonhepatic tissues characterized by the competition between nitric oxide synthase (NOS) and arginase for the available intracellular substrate arginine. Arginine metabolism is a critical regulator of innate and adaptive immune responses. Involved in an antimicrobial effector pathway in polymorphonuclear granulocytes (PMN). Upon PMN cell death is liberated from the phagolysosome and depletes arginine in the microenvironment leading to suppressed T cell and natural killer (NK) cell proliferation and cytokine secretion (PubMed:15546957, PubMed:16709924, PubMed:19380772). In group 2 innate lymphoid cells (ILC2s) promotes acute type 2 inflammation in the lung and is involved in optimal ILC2 proliferation but not survival (By similarity). In humans, the immunological role in the monocytic/macrophage/dendritic cell (DC) lineage is unsure. {ECO:0000250|UniProtKB:Q61176, ECO:0000269|PubMed:15546957, ECO:0000269|PubMed:16709924, ECO:0000269|PubMed:19380772}.

Drugs by highest clinical status
Phase 3: Pegzilarginase
